Organism: Homo sapiens
Source: miEAA, miRWalk GO mature

microRNAs (15):
- hsa-let-7b-5p
- hsa-miR-1-3p
- hsa-miR-106b-5p
- hsa-miR-10b-5p
- hsa-miR-1226-3p
- hsa-miR-128-3p
- hsa-miR-137-3p
- hsa-miR-15b-5p
- hsa-miR-20a-5p
- hsa-miR-26a-5p
- hsa-miR-296-3p
- hsa-miR-340-5p
- hsa-miR-760
- hsa-miR-769-3p
- hsa-miR-940

microRNA set: GO0016616 oxidoreductase activity acting on the ch oh group of donors nad or nadp as acceptor
